LXR-623
Homo sapiens, Probes & Drugs

Targets (6):
- AR (androgen receptor): biochemical pActivity 5.64
- NR1H2 (nuclear receptor subfamily 1 group H member 2): agonist, partial agonist; biochemical pActivity 6.75; cellular pActivity 5.42; drug target
- NR1H3 (nuclear receptor subfamily 1 group H member 3): partial agonist; biochemical pActivity 7.62; cellular pActivity 5.31
- NR1I2 (nuclear receptor subfamily 1 group I member 2): biochemical pActivity 5.75
- NR3C1 (nuclear receptor subfamily 3 group C member 1): biochemical pActivity 6.0
- RXRA (retinoid X receptor alpha): cellular pActivity 9.37
